Organism: Mus musculus
Source: Alliance of Genome Resources curated wild-type expression
Aspect: anatomical structure

Genes expressed here (164):
- 9530002B09Rik: (TS28, RT-PCR) PMID:14659016
- Ackr4: (TS28, knock-in reporter); (TS28, RT-PCR)
- Acvrl1: (TS28, RT-PCR)
- Adam21: (TS28, RT-PCR)
- Adamts4: (TS28, RT-PCR)
- Adamts5: (TS28, RT-PCR)
- Adcy3: (TS28, RT-PCR); (TS28, knock-in reporter)
- Adcy4: (TS28, RT-PCR)
- Adcy7 (adenylate cyclase 7): (TS28, RT-PCR)
- Adgre5: (TS28, RT-PCR)
- Adipor1: (TS28, RT-PCR)
- Adipor2 (adiponectin receptor 2): (TS28, RT-PCR)
- Ar: (TS28, northern) PMID:8119140
- Atp8a1: (TS28, RT-PCR)
- Avpr1a: (TS28, RT-PCR)
- Avpr1b: (TS28, RT-PCR)
- Axin2: (TS28, RNA in situ)
- Axl: (TS28, knock-in reporter); (TS28, RT-PCR)
- B3galnt1: (TS28, RT-PCR)
- B3galt2: (TS28, knock-in reporter); (TS28, RT-PCR)
- B3galt5: (TS28, RT-PCR)
- B3gnt2: (TS28, RT-PCR)
- B3gnt3: (TS28, RT-PCR)
- Bdkrb1: (TS28, RT-PCR)
- Cacna1c: (TS28, RT-PCR)
- Cacna2d3: (TS28, RT-PCR)
- Cacng3: (TS28, RT-PCR)
- Cacng4: (TS28, RT-PCR)
- Capn5: (TS28, RT-PCR); (TS28, knock-in reporter)
- Capn7: (TS28, RT-PCR)
- Casp12: (TS28, knock-in reporter); (TS28, RT-PCR)
- Cck: (TS28, RT-PCR)
- Ccr1l1: (TS28, RT-PCR)
- Ccr6: (TS28, RT-PCR)
- Ccr7: (TS28, knock-in reporter); (TS28, RT-PCR)
- Ccrl2 (C-C motif chemokine receptor-like 2): (TS28, RT-PCR)
- Cd24a: (TS28, RNA in situ)
- Cdh1: (TS28, RNA in situ)
- Celsr2: (TS28, RT-PCR)
- Cer1: (TS28, RT-PCR)
- Chrna2: (TS28, RT-PCR)
- Chst3: (TS28, RT-PCR)
- Clca2: (TS28, RT-PCR)
- Cldn6 (claudin 6): (TS28, RT-PCR) PMID:18213590
- Ctsc: (TS28, RT-PCR); (TS28, knock-in reporter)
- Cxcr3: (TS28, RT-PCR)
- Dcn: (TS28, immunohistochemistry) PMID:29368411; (TS28, RT-PCR) PMID:29368411
- Defb50: (TS28, northern) PMID:14659016; (TS28, RT-PCR) PMID:14659016
- Dnmt1: (TS28, RNA in situ)
- Dnmt3a: (TS28, RNA in situ)
- Dnmt3b: (TS28, RNA in situ)
- Drd5: (TS28, RT-PCR)
- Efemp2: (TS28, RT-PCR); (TS28, knock-in reporter)
- Erap1: (TS28, knock-in reporter); (TS28, RT-PCR)
- Erg: (TS28, immunohistochemistry) PMID:21060730
- Esrrg (estrogen-related receptor gamma): (TS28, RT-PCR)
- F2r: (TS28, RT-PCR) PMID:16428450
- F2rl1: (TS28, RT-PCR) PMID:16428450
- Faim2: (TS28, RT-PCR)
- Frzb: (TS28, RT-PCR)
- Fzd1: (TS28, RT-PCR)
- Fzd10: (TS28, RT-PCR)
- Fzd6: (TS28, RT-PCR)
- Fzd8: (TS28, RT-PCR)
- Gabbr1: (TS28, RT-PCR); (TS28, knock-in reporter)
- Gabra3: (TS28, RT-PCR)
- Gabra4: (TS28, RT-PCR)
- Gabrp: (TS28, RT-PCR)
- Gabrq: (TS28, RT-PCR)
- Gpr151 (G protein-coupled receptor 151): (TS28, RT-PCR)
- Gpr19 (G protein-coupled receptor 19): (TS28, RT-PCR); (TS28, knock-in reporter)
- Gpr37: (TS28, RT-PCR)
- Gria4: (TS28, RT-PCR)
- Grik5: (TS28, knock-in reporter); (TS28, RT-PCR)
- Grk5: (TS28, RT-PCR)
- Grm3: (TS28, RT-PCR)
- Grm7: (TS28, RT-PCR); (TS28, knock-in reporter)
- Gsk3b: (TS28, RT-PCR)
- Hcrtr1: (TS28, RT-PCR)
- Hpn: (TS28, RT-PCR) PMID:16428450
- Htr2b (5-hydroxytryptamine (serotonin) receptor 2B): (TS28, RT-PCR)
- Htr7: (TS28, RT-PCR)
- Igfbp6: (TS28, immunohistochemistry) PMID:15906375; (TS28, RT-PCR) PMID:15906375
- Kdm1a: (TS28, RNA in situ)
- Lats2: (TS28, RT-PCR)
- Lef1: (TS28, RNA in situ)
- Lmbr1: (TS28, RT-PCR)
- Lmbr1l: (TS28, RT-PCR)
- Lmo4: (TS28, immunohistochemistry) PMID:15805422
- Lrp5 (low density lipoprotein receptor-related protein 5): (TS28, RNA in situ); (TS28, RT-PCR)
- Mapkapk2: (TS28, RT-PCR)
- Mki67: (TS28, immunohistochemistry) PMID:21624358
- Mmp17: (TS28, RT-PCR); (TS28, knock-in reporter)
- Mmp2: (TS28, RT-PCR) PMID:16428450
- Mmp9: (TS28, RT-PCR) PMID:16428450
- Msmb: (TS28, RT-PCR) PMID:18371946
- Mtmr1: (TS28, RT-PCR)
- Mtmr2: (TS28, RT-PCR)
- Myc (Myc proto-oncogene, bHLH transcription factor): (TS28, northern) PMID:8119140
- Naip1 (NLR family, apoptosis inhibitory protein 1): (TS28, RT-PCR)
- Nkx3-1 (NK3 homeobox 1): (TS28, RNase protection) PMID:10215624; (TS28, RNA in situ)
- Pate14: (TS28, RT-PCR) PMID:14659016
- Pbsn: (TS28, RT-PCR) PMID:14659016
- Pde1b: (TS28, RT-PCR)
- Pkd2l2: (TS28, knock-in reporter)
- Plac8: (TS28, RT-PCR) PMID:14659016
- Plat: (TS28, northern) PMID:8119140
- Plau: (TS28, northern) PMID:8119140
- Ppard: (TS28, knock-in reporter); (TS28, RT-PCR)
- Ppm1f: (TS28, RT-PCR)
- Ppm1g: (TS28, RT-PCR)
- Prss12: (TS28, RT-PCR)
- Ptch2: (TS28, RT-PCR)
- Ptger1: (TS28, RT-PCR)
- Ptpro: (TS28, RT-PCR)
- Ramp2: (TS28, RT-PCR) PMID:14659016
- Rgs2: (TS28, RT-PCR); (TS28, knock-in reporter)
- Rgs4: (TS28, RT-PCR)
- Rgs5: (TS28, RT-PCR)
- Rnase1: (TS28, RT-PCR) PMID:14659016
- Rspo1 (R-spondin 1): (TS28, RNA in situ)
- Rspo3: (TS28, RNA in situ)
- Rspo4: (TS28, RNA in situ)
- S1pr4: (TS28, RT-PCR)
- Sbp (spermine binding protein): (TS28, RT-PCR) PMID:14659016; (TS28, RT-PCR) PMID:18371946
- Scn11a: (TS28, RT-PCR)
- Scn9a: (TS28, RT-PCR)
- Sema5a: (TS28, RT-PCR)
- Sema6c: (TS28, RT-PCR)
- Sfrp1: (TS28, western) PMID:18371946
- Slc18a1: (TS28, RT-PCR)
- Slc6a11: (TS28, RT-PCR)
- Slc6a9: (TS28, RT-PCR)
- Slc7a8 (solute carrier family 7 (cationic amino acid transporter, y+ system), member 8): (TS28, RT-PCR)
- Slc9a6: (TS28, RT-PCR)
- Spink1: (TS28, RT-PCR) PMID:14659016
- Sprr1a: (TS28, RNA in situ)
- Srd5a2: (TS28, RNA in situ)
- Sstr1: (TS28, knock-in reporter)
- St14: (TS28, RT-PCR) PMID:16428450
- Tgfb1: (TS28, northern) PMID:8119140
- Tgfb2 (transforming growth factor, beta 2): (TS28, northern) PMID:8119140
- Tgfb3: (TS28, northern) PMID:8119140
- Tgfbr1: (TS28, RT-PCR)
- Tgm4: (TS28, RT-PCR) PMID:18371946
- Thbs4: (TS28, RT-PCR)
- Tlr2 (toll-like receptor 2): (TS28, RT-PCR)
- Tmprss13: (TS28, RT-PCR) PMID:16428450; (TS28, RT-PCR)
- Tmprss2: (TS28, RT-PCR) PMID:16428450
- Tpp1: (TS28, RT-PCR)
- Twsg1: (TS28, RT-PCR)
- Uchl1 (ubiquitin carboxy-terminal hydrolase L1): (TS28, RT-PCR)
- Wif1: (TS28, RNA in situ)
- Wnt10a: (TS28, RNA in situ)
- Wnt10b: (TS28, RNA in situ)
- Wnt16: (TS28, RNA in situ)
- Wnt2b: (TS28, RNA in situ)
- Wnt3a: (TS28, RNA in situ)
- Wnt4: (TS28, RNA in situ)
- Wnt5a: (TS28, RNA in situ)
- Wnt5b: (TS28, RNA in situ)
- Wnt6: (TS28, RNA in situ)
- Wnt7b (WNT family member 7B): (TS28, RNA in situ)
- Wnt9a (WNT family member 9A): (TS28, RNA in situ)

Further genes annotated to more specific terms (4):
Trp63, Krt14, Foxa1, Acta2

Structure: anterior prostate gland
The anterior prostate gland (aprgl) (syn: coagulating gland) (TS:28). Prostate glands are subdivided into four bilaterally symmetrical regions (known as lobes in the human); anterior, dorsal, lateral and ventral prostate gland. The regions have different morphology and gene expression profiles which are specified during development via both common and region-specific genetic pathways. The 3D anatomy of the prostate gland is extremely complex.
Identifier: EMAPA:29794
Parent terms: is a prostate gland lobe; part of prostate gland
Child terms with annotated genes: anterior prostatic epithelium (25); anterior prostatic interstitium (12)
